Gene set: Notch binding
Species: Homo sapiens
Database: Harmonizome dataset GO Molecular Function Annotations 2023
Description: Interacting selectively and non-covalently with the Notch (N) protein, a surface receptor. (Gene Ontology, GO_0005112)
Link: http://amigo.geneontology.org/amigo/term/GO:0005112
Set type: molecular function
Association: gene-molecular function associations from curated gene annotations
Measurement: association by literature curation

Genes (25):
- AAK1 (AP2 associated kinase 1)
- DTX1 (deltex E3 ubiquitin ligase 1)
- LOC100996763
- DLK2 (delta like non-canonical Notch ligand 2)
- CUL3 (cullin 3)
- MEGF10 (multiple EGF like domains 10)
- SNW1 (SNW domain containing 1)
- TCIM (transcriptional and immune response regulator)
- NCOR2 (nuclear receptor corepressor 2)
- DLL4 (delta like canonical Notch ligand 4)
- CCN3 (cellular communication network factor 3)
- KCTD10 (potassium channel tetramerization domain containing 10)
- SNED1 (sushi, nidogen and EGF like domains 1)
- CHAC1 (ChaC glutathione specific gamma-glutamylcyclotransferase 1)
- ATRNL1 (attractin like 1)
- JAG1 (jagged canonical Notch ligand 1)
- ADAM17 (ADAM metallopeptidase domain 17)
- DLL1 (delta like canonical Notch ligand 1)
- JAG2 (jagged canonical Notch ligand 2)
- DNER (delta/notch like EGF repeat containing)
- NOTCH2NLA (notch 2 N-terminal like A)
- HIF1AN (hypoxia inducible factor 1 subunit alpha inhibitor)
- GALNT11 (polypeptide N-acetylgalactosaminyltransferase 11)
- DLL3 (delta like canonical Notch ligand 3)
- NOTCH4 (notch receptor 4)
